Organism: Homo sapiens
Source: Enrichr library Jensen DISEASES
Set type: genes associated with a disease
Resource: http://diseases.jensenlab.org/

Genes (9):
YPEL3, HSD17B14, GPR152, TRAM2, HSA-MIR-1266-5P, AGPAT5, PRELID3B, SLC39A7, TMEM14A

Set: estrogen-receptor positive breast cancer
